positive regulation of inhibitory postsynaptic potential
Mus musculus, Gene Ontology annotations

Any process that activates or increases the frequency, rate or extent of inhibitory postsynaptic potential (IPSP). IPSP is a temporary decrease in postsynaptic membrane potential due to the flow of negatively charged ions into the postsynaptic cell. The flow of ions that causes an IPSP is an inhibitory postsynaptic current (IPSC) and makes it more difficult for the neuron to fire an action potential.

Identifier: GO:0097151
Synonyms: positive regulation of inhibitory post-synaptic membrane potential; positive regulation of IPSP
Parent terms: is a positive regulation of nervous system process; is a modulation of inhibitory postsynaptic potential
Regulates: positively regulates inhibitory postsynaptic potential
Aspect: biological process
Evidence codes: IEA electronic annotation; IGI genetic interaction; IMP mutant phenotype; ISO sequence orthology; ISS sequence or structural similarity

Genes annotated directly (11):
- Igsf9b (immunoglobulin superfamily, member 9B): acts upstream of or within, IMP PMID:23751499
- Grin2a (glutamate receptor, ionotropic, NMDA2A (epsilon 1)): involved in, ISO
- Grin2b (glutamate receptor, ionotropic, NMDA2B (epsilon 2)): involved in, ISO
- Unc13b (unc-13 homolog B): involved in, ISS; ISO
- Elovl4 (ELOVL fatty acid elongase 4): involved in, ISO; IEA
- Nlgn3 (neuroligin 3): involved in, ISO
- Nlgn2 (neuroligin 2): involved in, IMP PMID:15620359; IMP PMID:17582332; ISO; IEA
- Abat (4-aminobutyrate aminotransferase): involved in, ISO; IEA
- Rims2 (regulating synaptic membrane exocytosis 2): involved in, IGI with Rims1, Rims2 (occurs in hippocampal neuron) PMID:21262469; IEA
- Rims1 (regulating synaptic membrane exocytosis 1): involved in, IGI with Rims1, Rims2 (occurs in hippocampal neuron) PMID:21262469; ISO; IEA
- Ntsr1 (neurotensin receptor 1): involved in, ISO; IEA
